amino acid biosynthetic process
Candida tropicalis MYA-3404, Gene Ontology annotations

The chemical reactions and pathways resulting in the formation of amino acids, organic acids containing one or more amino substituents.

Identifier: GO:0008652
Synonyms: amino acid anabolism; amino acid biosynthesis; amino acid formation; amino acid synthesis; cellular amino acid biosynthetic process
Parent terms: is a amino acid metabolic process; is a biosynthetic process
Child terms with annotated genes: L-histidine biosynthetic process (7); aspartate family amino acid biosynthetic process (19); serine family amino acid biosynthetic process (8); pyruvate family amino acid biosynthetic process (6); glutamate family amino acid biosynthetic process (4); L-homoserine biosynthetic process (1); amino acid salvage (1); erythrose 4-phosphate/phosphoenolpyruvate family amino acid biosynthetic process (4)
Aspect: biological process
Evidence codes: IEA electronic annotation

Genes annotated directly: acts upstream of or within, IEA (7):
GCN2, HOM2, HOM3, ILV5, PRO1, MET6, ARG5,6

Further genes annotated to more specific terms (44):
ARG1, ARG4, ARO8, ARO9, CTRG_01109, CTRG_01662, CTRG_01663, CTRG_02772, CTRG_03852, CTRG_04682, CTRG_04903, CTRG_04980, CTRG_05126, CTRG_05546, CYS4, DFR1, ECM42, HIS1, HIS3, HIS4, HIS5, HIS7, HOM6, ILV1, ILV2,
LEU1, LEU2, LEU4, LEU42, LYS1, LYS12, LYS21, LYS22, LYS4, MET1, MET15, MET16, MET2, PHA2, SER2, THR4, TRP1, TRP2, TYR1
